Organism: Homo sapiens
Source: Harmonizome dataset DisGeNET Gene-Disease Associations
Set type: disease
Association: gene-disease associations curated from genetic association studies
Measurement: genetic association by data aggregation from genome-wide association and other genetic association studies

Genes (8):
- SARDH (sarcosine dehydrogenase)
- SDHAF1 (succinate dehydrogenase complex assembly factor 1)
- SORD (sorbitol dehydrogenase)
- SDHD (succinate dehydrogenase complex subunit D)
- SDS (serine dehydratase)
- ISCA2 (iron-sulfur cluster assembly 2)
- SDHA (succinate dehydrogenase complex flavoprotein subunit A)
- SDHB (succinate dehydrogenase complex iron sulfur subunit B)

Set: Succinate-Coenzyme Q Reductase Deficiency
Link: https://www.disgenet.org/browser/0/1/0/C0342777
